Disease: Mitchell-Riley syndrome
Species: Homo sapiens
Database: GenCC gene-disease validity submissions
Identifier: MONDO:0014315

Genes (1):
- RFX6 (regulatory factor X6): strong (autosomal recessive, Genomics England PanelApp)
